Rolandic epilepsy-paroxysmal exercise-induced dystonia-writer's cramp syndrome
Xenopus tropicalis, Alliance of Genome Resources disease annotations

An infancy electroclinical syndrome characterized by onset of focal seizures in infancy and exercise-induced dystonia in childhood that has material basis in homozygous or compound heterozygous mutation in the TBC1D24 gene on chromosome 16p13.3.

Identifier: DOID:0111645
Synonyms: EPRPDC; RE-PED-WC; Rolandic epilepsy, with paroxysmal exercise-induced dystonia and writer's cramp; Rolandic-type focal motor epilepsy and exercise-induced dystonia
Parent terms: is a infancy electroclinical syndrome; is a autosomal recessive disease; is a benign epilepsy with centrotemporal spikes; is a dystonia
Evidence codes: IEA electronic annotation

Associated genes (2):
- tbc1d24.2 (TBC1 domain family, member 24, gene 2): implicated via orthology, IEA based on sky (Dme)
- tbc1d24 (TBC1 domain family member 24): implicated via orthology, IEA based on TBC1D24 (Hsa), sky (Dme)
